Organism: Rattus norvegicus
Source: Alliance of Genome Resources disease annotations
Evidence codes: IEA electronic annotation

Associated genes (1):
- Syce1 (synaptonemal complex central element protein 1): implicated via orthology, IEA based on SYCE1 (Hsa), Syce1 (Mmu)

Disease: primary ovarian insufficiency 12
A primary ovarian insufficiency that has material basis in homozygous mutation in the SYCE1 gene on chromosome 10q26.
Identifier: DOID:0080869
Synonyms: POF12; premature ovarian failure 12
Parent terms: is a autosomal recessive disease; is a primary ovarian insufficiency
